# Embryonal sarcoma

Organism: Homo sapiens
Source: Enrichr library Rare Diseases AutoRIF ARCHS4 Predictions
Set type: genes associated with a disease
Resource: https://amp.pharm.mssm.edu/geneshot/

Genes (200):
PSMD3, DVL3, VCP, HDLBP, BLTP2, CARM1, UBA1, PPP6R1, SF3A2, CHD4, USP19, PLCG1, KDM3B, PRRC2A, MYH9, FAM168B, MAZ, TRIM28, SMG5, SREBF2, KHNYN, ERF, BAG6, AP3D1, ANAPC2,
KDM5C, SCRIB, NONO, RNF40, MYO9B, TAOK2, ILF3, RAVER1, SCAF1, DCAF15, NUMA1, CPSF7, RPTOR, FUS, CALR, SUPT6H, HDGF, ARHGEF2, SKI, SETD1A, ATXN7L3, EEF2, TRAF7, PBX2, IGF2R,
SRRM2, SART1, INCENP, CNOT3, TAF15, ATXN2L, HNRNPUL1, SENP3, NEURL4, ANKRD52, UPF1, MLEC, DDX42, CSNK1G2, REXO1, LMNB2, VAV2, CCAR2, KIFC1, NFE2L1, CDC42BPB, SEC16A, TTYH3, WDR1, FLII,
SYMPK, U2AF2, ACIN1, ABL1, PCNX3, POLR2A, CAD, GCN1, NECTIN2, TCF3, LARP1, INTS1, ARHGEF11, ABCC1, HUWE1, NACC1, KPNB1, MAPKAPK2, DOT1L, SNRNP200, GANAB, SPINDOC, HNRNPL, PRR12, LMNB1,
GATAD2A, HIRA, DAZAP1, RCC2, HTT, HNRNPUL2-BSCL2, HNRNPA3, SRRT, RAD23B, USP5, NELFB, TRAPPC10, SSRP1, GNB1, PHRF1, ZNF592, AKT1, LRRC59, HCFC1, SMPD4, RBM15B, SBF1, CCDC71, DIDO1, RAPGEF1,
SDF4, GPR107, FLNA, HYOU1, MOGS, TCF20, IPO7, NCAPD2, POM121, MCM3AP, PRRC2B, NDST1, TMEM63B, DDB1, SLC39A7, FUBP3, TRIP12, DNM2, CHMP4B, ZDHHC5, INPPL1, SZRD1, CMTR1, HNRNPU, SMARCD1,
EIF3B, DHX38, SEC61A1, NOP9, PES1, SF1, HNRNPUL2, NOMO1, GTF3C1, SLC4A2, NUP205, STRN4, ASXL1, GLYR1, TRRAP, DAG1, FSCN1, APH1A, NCOR2, SEPTIN9, ZC3H7B, KHSRP, CHERP, PTBP1, DHX37,
FBXL19, CIC, OGFR, MAML1, UBR4, MTA1, PRPF8, SFPQ, SELENON, EIF4G1, PIP5K1A, RAB35, ISY1-RAB43, CLUH, XAB2, PRPF19, CNOT1, UBTF, ZBTB12, B4GALT5, UBP1, PRKCSH, DDX17, YBX1, SRCAP
